negative regulation of Rac protein signal transduction
Xenopus tropicalis, Gene Ontology annotations

Any process that stops, prevents, or reduces the frequency, rate or extent of Rac protein signal transduction.

Identifier: GO:0035021
Synonyms: down regulation of Rac protein signal transduction; down-regulation of Rac protein signal transduction; downregulation of Rac protein signal transduction
Parent terms: is a regulation of Rac protein signal transduction; is a negative regulation of small GTPase mediated signal transduction
Regulates: negatively regulates Rac protein signal transduction
Aspect: biological process
Evidence codes: IBA biological aspect of ancestor

Genes annotated directly (2):
- arhgap24 (Rho GTPase activating protein 24): involved in, IBA
- arhgap44 (Rho GTPase activating protein 44): involved in, IBA
